postsynaptic neurotransmitter receptor diffusion trapping
Caenorhabditis elegans, Gene Ontology annotations

The process by which diffusing neurotransmitter receptor becomes trapped at the postsynaptic specialization membrane. This is typically due to interaction with components of the post-synaptic specialization.

Identifier: GO:0098970
Parent terms: is a receptor localization to synapse; is a regulation of postsynaptic membrane neurotransmitter receptor levels; is a neurotransmitter receptor diffusion trapping
Aspect: biological process
Evidence codes: IBA biological aspect of ancestor

Genes annotated directly (1):
- stg-1 (STarGazin (mammalian calcium channel) homolog): involved in, IBA
